microRNA set: positive regulation by host of viral process
Species: Homo sapiens
Database: miEAA, miRPathDB GO Biological process mature

microRNAs (1):
- hsa-miR-199a-3p
